Structure: larval CCAP neuron
Species: Drosophila melanogaster
Database: Alliance of Genome Resources curated wild-type expression
Description: Larval neuron that expresses CCAP (Crustacean cardioactive peptide) (FBgn0039007).
Identifier: FBbt:00111325
Parent terms: is a larval neurosecretory neuron; is a CCAP neuron; is a larval peptidergic neuron
Child terms with annotated genes: larval subesophageal CCAP neuron (1); larval thoracic CCAP neuron (2); larval abdominal CCAP neuron (7); larval protocerebral CCAP neuron (1)

Genes expressed here (1):
- CCAP (Crustacean cardioactive peptide): (wandering third instar larval stage, in situ reporter) PMID:17088209

Further genes annotated to more specific terms (6):
Burs, dac, Mad, Mip, Pburs, RapGAP1
